BIOCARTA_DNAFRAGMENT_PATHWAY
Mus musculus, MSigDB 2026.2.Mm, BioCarta pathways

Apoptotic DNA fragmentation and tissue homeostasis. Apoptotic cell death can be triggered by many different cellular stimuli, resulting in activation of apoptotic signaling pathways including caspases and mitochondria. A cellular response that is characteristic of apoptosis is fragmentation of the nuclear genome to create a nucleosomal ladder. This activity is conducted by multiple nucleases activated by apoptotic signaling pathways. One nuclease involved in apoptosis is DNA fragmentation factor (DFF), a caspase-activated DNAse (CAD). DFF/CAD is activated through cleavage of its associated inhibitor ICAD by caspases proteases during apoptosis. DFF/CAD interacts with chromatin components such as topo II and histone H1 to condense chromatin structure and perhaps recruit CAD to chromatin. Another apoptosis activated protease is endonuclease G, EndoG. EndoG is encoded in the nuclear genome but is localized to mitochondria in normal cells. EndoG may play a role in the replication of the mitochondrial genome, as well as in apoptosis. Apoptotic signaling causes the release of EndoG from mitochondria. Mitochondria are involved in apoptotic signaling in other ways as well, through the release of cytochrome c induced by Bid to activate the caspase protease cascade. These pathways are independent since the EndoG pathway still occurs in cells lacking DFF.

Members (10):
- Casp3 (caspase 3)
- Casp7 (caspase 7)
- Dffa (DNA fragmentation factor, alpha subunit)
- Dffb (DNA fragmentation factor, beta subunit)
- Endog (endonuclease G)
- Gzmb (granzyme B)
- Hmgb1 (high mobility group box 1)
- Hmgb2 (high mobility group box 2)
- Top2a (topoisomerase (DNA) II alpha)
- Top2b (topoisomerase (DNA) II beta)
